# Phosphatidylglycerol Acyl-Chain Remodeling (GO:0036148)

Organism: Homo sapiens
Source: Enrichr library GO Biological Process 2026
Set type: genes annotated to a Gene Ontology biological process
Resource: http://www.geneontology.org/

Genes (9):
SERAC1, LPCAT1, LPGAT1, PLA2G4D, LPCAT4, PLA2G2F, PLA2G4F, PLA2G4B, CRLS1
